Organism: Candida albicans SC5314
Source: Candida Genome Database phenotype annotations

Genes whose perturbation gives this phenotype (37):
- POL32 (DNA polymerase delta subunit): null, homozygous diploid, classical genetics, develops compact and aggregated biofilm PMID:36601868
- ADH1 (Adh1p): null, heterozygous diploid, classical genetics PMID:16790752; null, homozygous diploid, classical genetics PMID:16790752
- SSN3 (cyclin-dependent serine/threonine protein kinase): null, homozygous diploid, classical genetics PMID:25275466
- ROB1 (Zn(II)2Cys6 transcription factor ROB1): gain of function, heterozygous diploid, classical genetics, on FBS-precoated polystyrene microtiter plates in YPD medium PMID:38603707
- ZCF30 (Zcf30p): null, homozygous diploid, classical genetics, at 0.03% CO2 but not at 5% CO2, biofilm growth assay: 48 h growth and then XTT quantification PMID:34385462
- RLM1 (Rlm1p): null, homozygous diploid, classical genetics, lactate-grown cells PMID:29896184
- GTR1 (Rag GTPase): null, homozygous diploid, classical genetics PMID:29152581
- TPK1 (cAMP-dependent protein kinase catalytic subunit TPK1): null, homozygous diploid, classical genetics PMID:22882910
- MAC1 (Mac1p): null, homozygous diploid, classical genetics, at 0.03% CO2 but not at 5% CO2, biofilm growth assay: 48 h growth and then XTT quantification PMID:34385462
- SPT8: null, homozygous diploid, classical genetics PMID:35350439
- NGG1 (histone acetyltransferase): null, homozygous diploid, classical genetics PMID:35350439
- RHA1: overexpression, homozygous diploid, classical genetics PMID:34849863
- ERG11 (sterol 14-demethylase): gain of function, homozygous diploid, classical genetics, measured in liquid culture PMID:36835379
- SFP1 (zinc-coordinating transcription factor): null, homozygous diploid, classical genetics PMID:26087243
- ZCF17 (Zcf17p): null, homozygous diploid, classical genetics, at 0.03% CO2 but not at 5% CO2, biofilm growth assay: 48 h growth and then XTT quantification PMID:34385462
- ARO1 (Aro1p): repressible, homozygous diploid, classical genetics, repressible conditions (+doxycycline) PMID:29807722
- LRG1 (Lrg1p): null, haploid, classical genetics PMID:26202015
- RAD53 (serine/threonine/tyrosine protein kinase): overexpression, homozygous diploid, classical genetics PMID:41051314
- BCR1 (transcription factor BCR1): gain of function, heterozygous diploid, classical genetics PMID:22589718
- AGE2 (Age2p): null, haploid, classical genetics PMID:26202015
- BRG1 (GATA-type transcription factor BRG1): reduction of function, heterozygous diploid, classical genetics PMID:38091321; overexpression, aneuploid, classical genetics PMID:22757963
- PLC1 (phosphatidylinositol phospholipase C): overexpression, heterozygous diploid, classical genetics PMID:36779720
- ALS1 (adhesin factor ALS1): overexpression, homozygous diploid, classical genetics, in vitro biofilm assay under urinary tract conditions PMID:36867691
- ZCF26 (Zcf26p): null, homozygous diploid, classical genetics PMID:38905306
- ARL1 (Arf family GTPase): null, haploid, classical genetics PMID:26202015
- CAALFM_C208100WA (uncharacterized protein): overexpression, homozygous diploid, classical genetics, RPMI 1640 medium in microtiter plates, assayed by XTT reduct PMID:23620174
- RHB1 (putative GTPase): null, homozygous diploid, classical genetics PMID:29152581
- CCN1 (Ccn1p): overexpression, heterozygous diploid, classical genetics, slight effect in wild-type, greater effect in a biofilm-deficient background PMID:36779720
- CLN3 (cyclin): overexpression, heterozygous diploid, classical genetics, slight effect in wild-type, greater effect in a biofilm-deficient background PMID:36779720
- GSC1 (1,3-beta-glucan synthase): unspecified, homozygous diploid, classical genetics, increased biofilm formation; homozygous S645Y mutant PMID:18180350
- MOH1 (Moh1p): null, homozygous diploid, classical genetics PMID:40915675
- RAP1 (DNA-binding transcription factor): null, homozygous diploid, classical genetics, measured by XTT reduction assay PMID:36416583
- ZCF32 (Zcf32p): null, homozygous diploid, classical genetics PMID:27498700
- PMP3: null, homozygous diploid, classical genetics, in Spider and RPMI-1640 agar media, but not liquid media PMID:39342747
- UBP8: null, homozygous diploid, classical genetics PMID:35350439
- PGA26 (Pga26p): null, homozygous diploid, classical genetics PMID:21439008
- YCK2 (serine/threonine protein kinase): null, homozygous diploid, classical genetics PMID:29107946

Phenotype: biofilm formation: increased
The ability to form a layer on solid surfaces with or without other microorganisms.
